Transcription factor: TLX2 (T cell leukemia homeobox 2)
Species: Homo sapiens
Database: ChEA3 tissue library, brain
Content: genes co-expressed with the factor in samples of this tissue

Co-expressed genes (300):
RP11-68L18.2 PHLDA2 RP11-19N8.3 AC004754.3 OR1Q1 RP1-85D24.3 STC2 RPS27A ATP6V1G3 FTH1 IGLV6-57 HSPA5 CDSN SLC16A3 CPA4 MTCYBP4 CTD-2224J9.7 F11 OR7E26P LAMP1 DDR2 KRT18P39 OTOP3 PLP2 KRT34
CAPN12 NIBAN1 FOXL1 CAVIN1 SHOX2 RP11-641D5.1 QSOX1 HCG4 EIF2S2 DSTN RP11-707M1.7 IL15RA SRRM1P2 IRAK1 MYOCD RPS4XP15 PERM1 TMCO4 ATP6V0A4 ITGB3 OR1H1P CLEC9A FOXL2 CLCNKA CCDC80
TCIRG1 TMEM233 UBE2Z ASPH FXYD5 LGALS1 RP11-738O11.13 MAFA S100A10 EI24P3 RAC2 KLF2 PRCD TBX2 GREM1 CD163L1 IGHG3 ANXA9 ENDOU AC073621.2 TAP2 RP11-476I15.6 INSIG1 PSMC1P10 RP11-603J24.9
SNTB1 PNLIPRP3 POPDC3 S100A6 SQSTM1 UGCG CD63 PADI3 ITGA3 ANKUB1 ALDH1A3 ADAMTS5 C5orf46 KLHDC7B S100A2 GGT8P BCL9L CAV1 P4HA2 HM13 HOXD11 MMP2 AC004231.7 U82670.9 GUCY2D
ADGRF4 ERFE NEUROG1 NOX1 S100A3 CIMAP1B NEFH MAGEC3 TRGV7 FOSL1 GJA4 CGB8 EIF3LP1 EHBP1L1 CAP1 TPM4 MMACHC NIBAN2 IL6 CETN3 ALOX12B RPL38P4 KRTAP1-5 C19orf38 ITGA5
RPL29P3 NFIC TBX3 CHST8 ZNF541 BATF3 GCHFR RP11-252A24.8 KCNQ1 AC013461.1 MVP MT2A IGFBP6 TLE4 SUSD2 AHNAK2 CKAP4 UBE2J2 NT5E IL36B CAVIN3 GPR142 RPS28 TGFB1 PGLYRP1
ACTN1 MYOF IL26 CTD-3074O7.11 AQP9 OR7E29P AKR1C7P HRCT1 ANXA1 CLMP RPS27L HEXB SMIM10 DSC3 IGFBP1 AC105339.1 AHR PALM2AKAP2 HAND2 AKR1B1 ZP1 MTCYBP22 CPT1A ACTN4 FDCSP
STEAP3 GLIS1 SPSB1 ECE1 MAGEC2 STC1 FOXC2 POLR2E LOXL2 SLC4A2 TUBB4B CAST SH2B3 ANKRD52 ABI3 RPL27A SIX1 GPAT3 PLOD1 CD68 PRPH LMO7 SELENOM TNNT1 TSPO
PKM ITPR3 CD109 ZSCAN4 IL31RA MAGEC1 RP11-540D14.8 TUBA1C MYO1C CTSD TGFBI CAPN2 RP11-5P18.10 FST TUBA4A H2AC3P PLOD2 HSPB7 CRYBG1 ACO1 C1orf94 PDIA3 SLC18A3 CAPNS1 KHSRP
MYL9 RP3-355L5.3 CPTP CYB5R3 LRRC15 BAG3 MAP2K2 HAS1 PTPN1 PLPP4 EIF4G1 CTB-60B18.15 RRBP1 SH3BGRL3 TM9SF3 FLYWCH1P1 IL36RN P4HB CHMP4B CD151 TMPRSS15 IL24 THBS2 TPD52L2 SLFN5
POR KRT79 TLN1 ZNF469 OR2T1 CSPG4 CPNE7 NGF CDH13 HSP90B1 B2M FN1 PRSS3 RP11-366M4.17 CATSPER1 PIK3CD GFPT2 ADGRE5 CREB3L3 GNG12 SEMA7A CALR KCNN4 CREB3L2 RP11-64D22.5
RP1-130G2.1 ISL2 AC145212.2 BCAR1 ARHGDIA IGSF23 ESYT1 FAM20C KRTAP16-1 DAZAP1 RRAD TRBV7-3 PLBD2 PRKAR2A HCG4P7 PNPLA2 NRP1 RALY LOXL1 MTHFD2 PLD4 KRTAP3-1 COPZ2 CD82 SBSN
